Organism: Homo sapiens
Source: miEAA, NPInter mature

microRNAs (6):
hsa-miR-130b-3p, hsa-miR-193a-3p, hsa-miR-21-3p, hsa-miR-374a-3p, hsa-miR-590-3p, hsa-miR-92a-1-5p

microRNA set: IKZF2
